Structure: abdominal lateral tergosternal muscle cell
Species: Drosophila melanogaster
Database: Alliance of Genome Resources curated wild-type expression
Description: Any muscle cell (FBbt:00005074) that is part of some abdominal lateral tergosternal muscle (FBbt:00058990).
Identifier: FBbt:00003473
Parent terms: is a adult somatic muscle cell of abdomen; part of abdominal lateral tergosternal muscle

Genes expressed here (1):
- Mhc (Myosin heavy chain): (adult stage, in situ reporter) PMID:20412776
